Gene set: mcc
Organism: Homo sapiens
Source: Harmonizome dataset GeneRIF Biological Term Annotations
Set type: biological term
Association: gene-biological term associations from literature-supported statements describing functions of genes
Measurement: association by literature curation
A multiprotein complex that functions as a mitotic checkpoint inhibitor of the anaphase-promoting complex/cyclosome (APC/C). In budding yeast this complex consists of Mad2p, Mad3p, Bub3p and Cdc20p, and in mammalian cells it consists of MAD2, BUBR1, BUB3, and CDC20. (Gene Ontology, GO_0033597)

Genes (20):
APC BUB1B CD274 CDC20 CDKN2A CTNNB1 FLI1 KIT KITLG MAD2L1 MAD2L1BP MCC MCCC1 MCCC2 MYC PDGFRA SCRIB TP53 TRIP13 WNT5A
